Organism: Mus musculus
Source: Mouse Genome Informatics, Mammalian Phenotype annotations of single-gene genotypes

Genes whose perturbation gives this phenotype (12):
- Dym (dymeclin): Dym<Gt(GTR1.3)1Rul>/Dym<Gt(GTR1.3)1Rul> PMID:18852472
- Eif4h (eukaryotic translation initiation factor 4H): Eif4h<Gt(Ex279)Byg>/Eif4h<Gt(Ex279)Byg> PMID:22234171
- Hmga2 (high mobility group AT-hook 2): Hmga2<em1Sson>/Hmga2<em1Sson> PMID:34878116
- Lmna (lamin A): Lmna<Dhe>/Lmna<+> PMID:20376364
- Map2k1 (mitogen-activated protein kinase kinase 1): Map2k1<tm2.1Chrn>/Map2k1<tm1.1Chrn> PMID:29590634
- Mmp14 (matrix metallopeptidase 14 (membrane-inserted)): Mmp14<sabe>/Mmp14<sabe>
- Npr2 (natriuretic peptide receptor 2): Npr2<cn>/Npr2<cn> PMID:5713631
- pc (phocomelic): pc/pc
- Raf1 (Raf1 proto-oncogene, serine/threonine kinase): Raf1<tm2.1Ara>/Raf1<tm2.1Ara> PMID:22826437
- Sostdc1 (sclerostin domain containing 1): Sostdc1<shk>/Sostdc1<shk>
- Tbx15 (T-box 15): Tbx15<de-H>/Tbx15<de-H> PMID:15728667
- Trim37 (tripartite motif-containing 37): Trim37<Gt(RRO307)Byg>/Trim37<Gt(RRO307)Byg> PMID:27044324

Phenotype: decreased cranium width
having a decreased side-to-side, or lateral distance of the cranium
Identifier: MP:0008526
Synonyms: reduced cranium width
Parent terms: is a abnormal cranium size
